# PMC2896697-425939.f1.xls-DOWN-hsa-mir-27

Organism: Homo sapiens
Source: Enrichr library Rummagene signatures
Set type: gene sets mined from supplementary tables of open-access papers
Resource: https://rummagene.com/

Labelled down (908):
GRIN2D, YES1, PALM2AKAP2, LDLRAD4, SESN2, AICDA, PSMA1, STIM2, ABCA1, RALYL, ASAH1, GREM1, EIF5A2, VANGL1, GPAM, E2F6, HUNK, ST3GAL2, PTCH1, DUSP5, HLX, SPIDR, DLGAP3, ERI3, ZNF608,
TCEANC2, PGAP1, NLGN4Y, MDGA1, KPNA3, WDR37, CSDC2, WIPF2, EHD3, PRRG1, AQP11, NPTXR, RBM12B, CDK6, FZD4, LIN7C, NPEPPS, PDE3B, CBFB, HIC1, RBPMS2, FLRT3, PTGER3, LIMK1, NAP1L3,
ERICH3, OTX2, KCMF1, TRIM46, TRIM2, STAB2, ZCCHC24, HIP1, FAM81A, SREK1IP1, PDE3A, ADAMTSL1, ZNF148, SCAF11, VAV3, RBBP4, NFASC, BTG2, SERP1, CDC42, CCNYL2, LPIN2, FRYL, REPS1, CCDC28B,
BLTP1, FBLN5, CELF2, KIF21B, OPA1, FNBP1, CAPN15, RELN, ADGRL2, KLF12, RPS6KB1, GRB2, GCA, CSRNP1, ATP2B1, ARB2A, CPEB4, AGO2, EPHB2, HMGCS1, NOL4, CA7, MN1, ADGRG6, RPS6KA5,
PISD, G6PC3, SLC5A3, STAC, PDE7B, EFNA3, TRAPPC8, NUP210, BAG2, USP46, MARCKS, PPP3R1, SGMS1, PAIP2B, RAP1BL, PDZK1IP1, AMD1, ATXN10, ZHX1, RCOR3, HIPK2, HYCC1, PAPPA, SLC6A6, FAM76B,
CABP1, RNF182, ECE2, MAP2K7, CRTC1, PDK4, MAPK8IP3, RO60, UBR5, PXN, ANK1, ITGA5, NCOA7, CBFA2T3, BHLHE41, COL11A2, STK10, SERTAD2, ZFP36, LITAF, NRP2, ACVR2A, TBP, PDIA5, GALNT1,
DCX, CDIP1, NRIP2, PRKX, PAIP2, TFPI, TLK2, ARMC8, PIP5K1B, PDPK1, ID3, UQCC1, POGLUT3, PLAGL2, TMEM9B, VCF1, ADAM19, ZFAND3, ATF3, DTX4, BCAN, LPCAT1, ATP11C, TEAD1, GPD2,
RGS17, PTGDR, SRGAP3, PRKY, AGFG1, HIVEP2, EGR3, PPME1, SLC35F1, INSR, RPN1, SENP1, WSB1, ABCB9, CD2AP, TMPRSS7, STK40, KPNA6, RCBTB1, CSRP2, CDC14C, COLQ, BMPR1A, NREP, SATB2,
PEAK1, ICOS, AAK1, OPN5, PCGF3, GRAMD1C, CLCN5, ZFHX3, AGRN, ATP10B, NR1D2, CYP1B1, TMTC2, UBE2NL, ABL2, SH3BGRL2, KIF3A, TAB3, BAZ2B, PHF13, TOX, SFSWAP, RMND5A, BBC3, ASIC1,
BCORL1, PTPRT, RPN2, RIPOR2, EHF, NF1, LPIN1, NAV2, BAHD1, NRBF2, GRK6, PAN3, PRKCD, SEMA6D, CASC3, DPY19L3, MAP3K14, CLPP, MSL1, DKK2, GNA13, CNN3, SGPP1, RNF38, SMCR8,
CCNYL3, KLF3, PRKAA2, COL5A1, PRR3, EPB41L4A, GABRP, SHANK3, AFF4, MED13, LEP, SLC35F4, AGPAT3, TAOK1, PLEKHH1, BRSK1, CCDC120, CAPN7, SLITRK1, SEMA6A, SIPA1L3, FGD6, UAP1, MICU3, PTPRJ,
IGF1, TBR1, HMGB3, QKI, STRBP, PPIF, PDK1, TMUB1, ZBTB39, TENT4A, MAP3K12, VAPB, TGFBR1, MED14, CAMK2D, TSC22D2, PDGFRA, EDEM3, UBFD1, PLCH1, FOXN3, GALNT7, PKNOX2, RET, UBE4A,
FBXO45, UNC13C, USP25, CBLB, SSX2IP, PHB1, SMAD5, STX1A, TRIM23, PKN2, KDM4B, RPGRIP1L, KHSRP, ASPH, IKZF2, NIPAL4, MTSS2, PELI2, TNPO1, SELENON, XPO1, RAB11FIP1, NR2F6, NFAT5, PLCL2,
RUVBL2, NEK6, MNT, PLPP3, CCNYL1, SZRD1, XIAP, NLK, SYNJ1, FBLN2, SRGAP2, MVB12B, NABP1, SEMA7A, HTT, SP6, NAP1L5, FGF1, ELMOD1, ATRX, LONRF1, NEO1, WNK1, TMED5, MDFI,
EID1, CNOT7, USP42, DCAF12, SLCO5A1, SLC25A44, ADORA2B, TMX1, LPAR6, GRIK3, BMI1, SEMA3B, NLGN4X, ATP5MC3, HBEGF, YWHAB, HOXB3, ATP6V1A, GLRA2, SV2A, USP31, CNR1, NFKBID, PITPNM2, PGM2L1,
GJA5, PLEKHJ1, LIN28B, RXRA, ZNF385A, CHRM1, FUT9, APPBP2, BEND4, NHS, NXF1, SLC35A3, CHIC1, TMEM170B, DENND11, PDLIM5, ADAMTS10, SFXN4, PRPF19, PANK1, SOWAHA, CABLES2, RNF207, ZNF827, ZBTB34,
VEGFC, MAP3K4, LHFPL6, SOX7, SOX11, PEG10, SURF4, RANBP2, RBBP5, IRF4, SHB, CAPRIN2, RNGTT, PLAA, CEMIP, ARL4C, ARRDC4, HYCC2, DOT1L, HOXB8, GRIA3, OSBPL10, CEP135, FRMD6, ADAMTS6,
PLXND1, ERC2, EIF5, SUCO, ITSN2, AKIRIN1, CDS1, ANK2, ELL2, UBE2N, IRS1, KLHL31, ZNF609, WDR7, BRWD1, STYK1, YPEL3, RSPO3, CERS6, THRB, CHERP, ABHD17C, MANEAL, MAP2K4, ING5,
RASSF5, MAGI3, BLTP3A, LRP6, CPD, RAB11FIP2, STX16, STAG1, PKIA, PPARA, OLFM3, SMPD3, ADCY6, DIPK1A, ARF3, GIPC1, MFSD2A, BUB1B-PAK6, VANGL2, GFPT2, PARD6B, CRACDL, ELAVL2, DCP1A, LIFR,
PDPN, CDH11, RAD9B, TTC39A, UNKL, FAM222B, PLK2, MOB1B, APC, SOX8, GNB4, PDS5B, HNRNPF, SNX18, CIPC, ENPEP, BACE1, SPTY2D1, FAM184A, PLEKHA6, SYT1, BTG1, GZF1, NGFR, PAK6,
FZD7, TSLIG3A, GATA2, ST3GAL6, KPNB1, EML1, WASHC4, SFXN2, PRICKLE2, UBR1, INSM2, COMMD3-BMI1, GNS, NCALD, STIMATE, YPEL2, EIF2S2, PATZ1, EDAR, FRS3, POM121, GOLM1, KMT5B, MYH10, SLC25A25,
INPP1, GNG12, BAK1, KITLG, RALGPS1, UBE2W, PEDS1, MYT1, EEIG1, PNKD, TMEM266, KIAA1549, NEXMIF, CCDC71, TBKBP1, AFAP1, DYRK1A, NEDD4, FLRT2, CCNK, AMOTL1, RIMS4, RUNDC3A, MET, ANKIB1,
TSPYL5, CDK5R1, GPD1L, SP7, POGLUT1, PRRC2C, TMBIM6, POU2F3, CREB1, SHROOM2, CDC27, SRRM2, TMEM25, RSBN1L, FAM133A, CSNK1G1, CHD7, LARP4, CHKA, BCL7A, MMD, SRSF1, CPEB3, ADAMTS5, HAPLN1,
EDRF1, CCNJ, AMOTL2, LDLR, NEUROD4, N4BP1, EVI5, ITGA2, KCTD4, SLC7A11, HOXC11, SPRY2, PLAG1, NUP153, NCOA1, ZNF800, GSE1, ADAMTSL3, C1GALT1, HEG1, COLGALT2, RESF1, DNAJC5B, CDYL, SMOC2,
SLC1A2, SLC39A11, POLR3G, PCNX1, CDK8, ERG, WNT3A, EYA4, SYNRG, KBTBD8, CALM3, ST14, FBXO46, ACLY, CTCF, LRATD2, TSC1, CDH24, SLC12A2, AIDA, PRDM16, CALD1, KCNJ1, GTF2I, WBP1L,
DNAJC27, SMAD2, BIRC8, RIT1, RAP1B, ACVR1C, PNISR, DNAJC13, NFX1, OAF, FOXN4, KDM7A, ZKSCAN2, PEDS1-UBE2V1, NCOA5, NTN1, NECAP1, EEPD1, NKAIN1, NFIB, TMSB10, ARFGEF1, SLC9A4, USP45, CA10,
SS18L1, ALG9, NCAM1, SLC39A13, POM121B, NCS1, HNF4G, SRL, ARHGEF6, DIRAS1, SH3RF1, NCBP3, SLC16A10, CHST1, RYBP, TNRC6B, MBTD1, F3, GXYLT1, IKZF1, GRIA4, MIER2, SNAP25, SNAI1, RNF144A,
ENAH, PPARG, ST6GALNAC3, FOXP4, FOSB, EPB41, RUNX1, FAM78A, APBA2, ONECUT2, FOXO1, SERBP1, DNAJB9, PLEKHH2, FAM222A, FBXO10, GORASP1, ZNF106, MEIS2, SPATA2, SP1, SYDE1, AGGF1, PHC2, TFAP2B,
JMJD1C, OTULIN, ZRANB1, NRK, SUZ12, STX5, GSPT2, ALDH4A1, E2F7, ACTA2, ATPAF1, PTGR3, JMY, SLC35F3, ZZZ3, LIMK2, STX6, TBC1D4, HOXA13, RETREG3, CDH5, MAPK14, ARID2, VPS26B, MTMR4,
RGS6, MOSPD3, ANKS1A, BMP3, DNAAF9, EFNB2, EN2, LYPD3, RS1, LBH, ISL1, FBXW7, ECE1, TCIM, PDE8B, CREBRF, APAF1, NAA50, CCDC92, EDNRA, ZBTB10, RNF111, MEPCE, USF3, MAPKAPK3,
RGS1, MMP13, AK2, BLOC1S5, SUSD6, SHC4, OPHN1, NR2C2, SLC38A4, FNDC4, TARDBP, DVL2, CDR2L, EBF3, MAP1B, DCP2, BRPF3, SEC24A, PDPK2P, HCN4, IL10, STK39, MAGI2, PRKCH, MAN2A1,
TET3, RAP2B, KRAS, GLTP, NXT2, CDK18, VAV2, MEF2C, TMEM248, MAN2A2, RNF141, H3-3A, OSBPL11, PDHX, NKTR, CDR2, DROSHA, DLL4, CSF1, SFRP1, FBXO33, DCUN1D4, ELFN2, ANTXR2, LPL,
HYOU1, B4GALT3, RCAN2, MFHAS1, CACNB2, RAB20, FOXP2, PTPN3, MTURN, RAB14, RARA, HMGCR, HOXA10, HOXC6, CDC42BPB, ZFHX4, TET1, BEND3, BCL3, MAL2, POM121C, GRSF1, PTGFRN, SOS1, TAPT1,
CCNG1, RAPGEF2, ADD1, TM2D3, SCN3B, PPP1CC, GOLGA1, SHE, CNTNAP2, NR2F2, SOCS6, KCNK2, NAA15, GSPT1, TMEM121B, HIC2, MYCBP, CD28, LASP1, HOXA5, SOCS4, NOVA1, ARPP19, ABHD2, ACVR2B,
UBE2D1, RNF139, GCC2, EYA1, ZC3H12B, PPM1H, SNN, NR5A2, ZNF280C, PIK3CD, ARX, ZBTB18, REPS2, TGOLN2, FAM133B, ZNF516, FNDC3A, PAQR9, CDC14B, CCM2, TLNRD1, PHLPP2, ARF6, H3-5, GABRB3,
GFOD1, SLC10A7, FAM217B, RC3H1, NDUFS4, EPB41L1, CTDSP2, TMCC1, LSM12, CNOT1, SAMD10, TMEM123, DTNA, CACNA1A, DEPDC1B, MAPT, KMT2C, C2CD2, PAX9, ZMYM4, BCL11A, BCLAF1, TNRC18, GATA3, MATN3,
SLC6A1, GDF6, FAM120C, MIER3, CAVIN2, TMEM268, URGCP, SMCHD1

Study: PMC2896697
